Gene list: Jaundice, Obstructive
Species: Homo sapiens
Database: Harmonizome dataset CTD Gene-Disease Associations
Link: http://ctdbase.org/detail.go?type=disease&acc=MESH:D041781
Set type: disease
Association: gene-disease associations by manual literature curation
Measurement: association by literature curation

Genes (285):
ABCB4, CYP3A4, TNF, ABCB11, CYP2C9, IL6, UGT1A1, CASP3, NR3C1, SLC22A2, MPO, PRL, IFNG, IL1B, CYP1A2, CAT, BAX, ABCB1, TP53, SERPINE1, BCL2, UGT2B17, CYP2C19, NOS2, TAGLN,
CYP2C8, IGF1, IL10, SLC22A7, NR1I2, INHBE, HMOX1, CYP2B6, EGR1, NUPR1, TGFB1, AKT1, KCNH2, FMO1, GSTP1, FOS, NR0B2, GADD45A, VEGFA, CCL2, PTGS2, HPN, VCAM1, ABCC2, GSTT1,
ASNS, PPARG, NR3C2, NFKB1, DEPP1, ABCC3, WIPI1, CDKN1A, ASAH1, DDIT3, ICAM1, GDPD3, BIRC5, SLC22A1, CCND1, SLC2A3, AP1S1, SLC12A3, CYP1A1, ABCC4, ALB, GLS2, CYP2D6, ARG1, HSD11B2,
CASP9, SERPINC1, PLG, SCD, IL1A, MYC, FABP1, HSPA8, CDKN2A, GRB14, EDN1, JUN, DCAF8, BET1L, NPHP4, SPP1, SOD2, ALDH1A1, F3, DUSP1, KLF4, IGFBP1, MMP2, MAPK3, LSS,
POR, MAPK1, KCNK15, NAP1L1, MBP, NQO1, EPHX1, REN, PCNA, LOX, ATF3, RPSA, FAS, LDLR, CXCL8, INS, UBA52, STMN1, TIMP3, PROC, ANXA2, ANXA4, KRT18, SMAD7, RNF152,
EIF4B, NPPB, RXRG, PLAT, H2AX, AGT, GDF11, CXCL2, NFE2L2, CLU, CUBN, SLC15A1, CRIP1, COL3A1, SLC5A3, CAMK2A, HTR2C, GINS1, DPP4, RET, PRSS12, MYH7, ISYNA1, FASN, E2F1,
UNG, GSTA1, PHYH, TTC23, BICD2, TTL, COL1A1, EPAS1, S100A6, ID2, HNF4A, CREM, BHLHE40, RB1, PHF1, SLC6A20, PA2G4, PPL, APOA4, AKR1C3, FGA, FUNDC2, MAP1A, FDPS, AKR1C1,
HMGCR, THRA, SERPING1, GFAP, HMGB1, MAPKAPK2, HSPB3, DNAJC30, DIPK1C, SLC22A8, SLC6A6, FKBP5, DNASE1, COL11A1, TFPI, FNDC4, HSPD1, RELA, RGS8, ERP29, MYBL2, SLC3A2, THRB, S100A9, PARP1,
PHLDA2, CES2, ADIPOR2, BCL6B, LGALS3, ECI1, MYH6, CRP, FSHB, GRB7, PPARA, DNAJC3, MRPS18B, GNAT1, TBX3, CCN2, PPP3CA, ACTA1, S100A8, SEC31A, ANK1, ACBD7, CYP4A11, CD96, MMP9,
CPN1, SELENOM, IL4, CTSK, RAC1, LAMB2, SLC25A13, LRRC8E, ABCB5, NPTXR, VIM, HDC, CCNG1, HINT1, PRDX1, FASLG, MYCBP2, AACS, CYP3A5, CRH, GCKR, RAB30, HNRNPAB, MAG, MYL10,
CDKN1B, NGFR, ARC, FADS1, CCND3, FOXP3, ANXA1, DHX9, PSMA6, NFKBIA, CHGA, KLF5, UGDH, OAF, EIF4E, C1S, FFAR3, INSIG1, HAL, NPVF, CYP1B1, CDC25A, GPNMB, FOSL2, TGFBI,
CDK4, ATP5F1E, DMAC2L, GFRA2, GATA3, GSTT2, AGAP3, RHNO1, WWC3, BBOX1
